Organism: Rattus norvegicus
Source: Reactome, Enrichment Map gene sets
Note: members projected from human orthologs

Genes (15):
- Mettl22 (methyltransferase 22, Kin17 lysine)
- Kin (Kin17 DNA and RNA binding protein)
- Eef2kmt (eukaryotic elongation factor 2 lysine methyltransferase)
- Etfbkmt (electron transfer flavoprotein subunit beta lysine methyltransferase)
- Etfb (electron transfer flavoprotein subunit beta)
- Camkmt (calmodulin-lysine N-methyltransferase)
- Mettl21a (methyltransferase 21A, HSPA lysine)
- Hspa8 (heat shock protein family A (Hsp70) member 8)
- AABR07029195.1
- Eef1akmt1 (EEF1A lysine methyltransferase 1)
- Eef2 (eukaryotic translation elongation factor 2)
- Prmt3 (protein arginine methyltransferase 3)
- Eef1a1 (eukaryotic translation elongation factor 1 alpha 1)
- Calm3 (calmodulin 3)
- Rps2 (ribosomal protein S2)

Pathway: Protein methylation
Identifier: 10186615
